Organism: Homo sapiens
Source: DSigDB
Evidence: approved drug, PubChem bioassay activity

Targets (3):
- ESR1 (estrogen receptor 1): Potency 21.1317 uM
- AR (androgen receptor): Potency 0.0016 uM; Potency 0.0473 uM; Potency 1.1986 uM; Potency 2.2786 uM
- NR3C1 (nuclear receptor subfamily 3 group C member 1): Potency 0.0072 uM; Ratio Potency (uM) 0.00907146 uM; Ratio Potency (uM) 0.106822 uM

Compound: DEXAMETHASONE SODIUM PHOSPHATE
